GO term: peptidyl-lysine 5-dioxygenase activity
Species: Rattus norvegicus
Database: Gene Ontology annotations
Description: Catalysis of the reaction: L-lysyl-[protein] + 2-oxoglutarate + O2 = (5S)-5-hydroxy-L-lysyl-[protein] + succinate + CO2.
Identifier: GO:0070815
Synonyms: peptide-lysine 5-dioxygenase activity; protein lysine hydroxylase activity
Parent terms: is a 2-oxoglutarate-dependent dioxygenase activity; is a catalytic activity, acting on a protein
Aspect: molecular function
Evidence codes: IEA electronic annotation; ISO sequence orthology; ISS sequence or structural similarity

Genes annotated directly (1):
- Jmjd6 (jumonji domain containing 6, arginine demethylase and lysine hydroxylase): enables, ISS; IEA; ISO
